# lncRNA binding

Organism: Mus musculus
Source: Gene Ontology annotations
Aspect: molecular function
Evidence codes: IDA direct assay; IEA electronic annotation; IPI physical interaction; ISO sequence orthology; ISS sequence or structural similarity

Binding to a long noncoding RNA (lncRNA).

Genes annotated directly (41):
- Atp2a2 (ATPase, Ca++ transporting, cardiac muscle, slow twitch 2): enables, IPI with Zfas1 (has input Zfas1) PMID:29475982
- Brd3 (bromodomain containing 3): enables, ISS; IEA; ISO
- Celf1 (CUGBP, Elav-like family member 1): enables, IPI with Lncbate10 (has input Lncbate10) PMID:28763438
- Celf2 (CUGBP, Elav-like family member 2): enables, IPI with Lncbate10 (has input Lncbate10) PMID:28763438
- Csde1 (cold shock domain containing E1, RNA binding): enables, IEA; ISO
- Ctbp1 (C-terminal binding protein 1): enables, IDA PMID:34435359
- Ddx17 (DEAD box helicase 17): enables, IDA (occurs in macrophage; has input Mexis) PMID:29431742; IPI with Myoparr (has input Myoparr) PMID:30622218
- Dhx36 (DEAH-box helicase 36): enables, IDA PMID:35675771
- Dnmt1 (DNA methyltransferase 1): enables, IDA (has input Dubr) PMID:25686699
- Dnmt3a (DNA methyltransferase 3A): enables, IDA (has input Dubr) PMID:25686699; IEA; ISO
- Dnmt3b (DNA methyltransferase 3B): enables, IDA (has input Dubr) PMID:25686699; IEA
- Eef2 (eukaryotic translation elongation factor 2): enables, IDA PMID:37612724
- Elavl1 (ELAV like RNA binding protein 1): enables, IPI with Lncbate10 (has input Lncbate10) PMID:28763438; IDA (has input Gm14461) PMID:33262333
- Ezh2 (enhancer of zeste 2 polycomb repressive complex 2 subunit): enables, IDA (has input Hotair; has input Chaer1) PMID:27618650
- Hadhb (hydroxyacyl-CoA dehydrogenase trifunctional multienzyme complex subunit beta): enables, IDA (occurs in mitochondrion; has input MGI:MGI:6455519) PMID:32513690
- Hnrnpk (heterogeneous nuclear ribonucleoprotein K): enables, IDA PMID:35122073
- Hnrnpu (heterogeneous nuclear ribonucleoprotein U): enables, IDA (has input Lncbate1) PMID:25921091; IPI with Bloodlinc PMID:28636939
- Hspa8 (heat shock protein family A (Hsp70) member 8): enables, IDA (has input Gpr137b-ps) PMID:37767704
- Kdm1a (lysine (K)-specific demethylase 1A): enables, IDA (has input Hotair) PMID:27618650
- Klf4 (Kruppel-like transcription factor 4 (gut)): enables, IPI with E230001N04Rik PMID:36662856
- Mir671 (microRNA 671): enables, IDA (occurs in brain) PMID:28798046
- Mir7-1 (microRNA 7-1): enables, IDA (occurs in brain; has input Cdr1os) PMID:28798046
- Mir7-2 (microRNA 7-2): enables, IDA (occurs in brain) PMID:28798046
- Mir701 (microRNA 701): enables, IDA (has input Kcnq1ot1) PMID:32060985
- Nono (non-POU-domain-containing, octamer binding protein): enables, ISO; IEA
- Pcbp2 (poly(rC) binding protein 2): enables, ISO
- Pdia3 (protein disulfide isomerase associated 3): enables, IPI with Lhx1os PMID:36647387
- Pou1f1 (POU domain, class 1, transcription factor 1): enables, IEA; ISO (has input Mir205hg) PMID:30982661
- Ppargc1a (peroxisome proliferative activated receptor, gamma, coactivator 1 alpha): enables, IPI with Tug1 (has input Tug1) PMID:27760051
- Ppme1 (protein phosphatase methylesterase 1): enables, IDA (has input Lrrc55os) PMID:31213650
- Pum2 (pumilio RNA-binding family member 2): enables, IDA (occurs in brain; has input Norad) PMID:30735131
- Rad21 (RAD21 cohesin complex component): enables, ISO; IEA
- Rbm33 (RNA binding motif protein 33): enables, ISS; IEA; ISO
- Sirt6 (sirtuin 6): enables, IEA; ISO
- Smarca4 (SWI/SNF related, matrix associated, actin dependent regulator of chromatin, subfamily a, member 4): enables, IPI with Mhrt (has input Mhrt) PMID:25119045
- Stat3 (signal transducer and activator of transcription 3): enables, ISO
- Sugt1 (SGT1, suppressor of G2 allele of SKP1 (S. cerevisiae)): enables, IPI with Snhg15 (has input Snhg15) PMID:32483152
- Suz12 (SUZ12 polycomb repressive complex 2 subunit): enables, IPI with 9630013A20Rik (has input 9630013A20Rik) PMID:28041882
- Usp17la (ubiquitin specific peptidase 17-like A): enables, IDA PMID:31674275
- Wdr82 (WD repeat domain containing 82): enables, IDA PMID:35315911
- Yy1 (YY1 transcription factor): enables, IDA (has input Altre) PMID:37277640

Identifier: GO:0106222
Synonyms: long noncoding RNA binding
Parent terms: is a RNA binding
